Organism: Homo sapiens
Source: Harmonizome dataset DisGeNET Gene-Phenotype Associations
Set type: phenotype
Association: gene-phenotype associations curated from genetic association studies
Measurement: genetic association by data aggregation from genome-wide association and other genetic association studies

Genes (23):
CRYBB1, AKR1B1, ALDH3A1, PITX3, ERCC6, ATP2B1, ATM, CRYGC, CRYGS, LIM2, CRYGD, MIP, NDRG2, GALK1, PAX6, GJA8, CRYAB, SLC4A4, SLC33A1, TDRD7, CRYAA, VIM, COL2A1

Gene set: Lens Opacities
Link: https://www.disgenet.org/browser/0/1/0/C1510497
